SMAD2 (Homo sapiens): relations recorded in MSigDB transcription factor motif sets

SMAD2 has its expression controlled by HMX1; LEF1; MAX; MYC; PAX4; PCBP1; SP1.